Organism: Homo sapiens
Source: Gene Ontology annotations
Aspect: cellular component
Evidence codes: IEA electronic annotation

Genes annotated directly (1):
- BAIAP2 (BAR/IMD domain containing adaptor protein 2): located in, IEA

GO term: neuron projection branch point
The location where a secondary projection arises from a neuron projection.
Identifier: GO:0061845
Parent terms: is a cellular anatomical structure; part of neuron projection
